# potassium ion symporter activity (GO:0022820)

Organism: Caenorhabditis elegans
Source: WormEnrichr library GO Molecular Function AutoRIF
Set type: genes linked to the term through PubMed papers that mention both

Genes (18):
slo-1, ncs-7, unc-24, slo-2, exp-1, kcc-2, stl-1, ncs-5, unc-8, unc-1, egl-19, shl-1, ncs-4, shk-1, lgc-55, unc-68, abts-1, exp-2
